Intracranial hemorrhage
Homo sapiens, Human Phenotype Ontology gene annotations

Hemorrhage occurring within the skull.

Identifier: HP:0002170
Synonyms: Bleeding within the skull; Intracranial haemorrhage
Parent terms: is a Internal hemorrhage; is a Abnormal cerebral vascular morphology
Child terms with annotated genes: Cerebral hemorrhage (77); Subarachnoid hemorrhage (41); Cerebellar hemorrhage (6); Intraventricular hemorrhage (12); Fetal intracranial hemorrhage (1); Subdural hemorrhage (17); Epidural hemorrhage (6)

Genes with this phenotype in their diseases (55):
- ADA2 (adenosine deaminase 2): Sneddon syndrome (ORPHA:820, occasional)
- ALPL (alkaline phosphatase, biomineralization associated): infantile hypophosphatasia (OMIM:241500)
- ANGPTL6 (angiopoietin like 6): Familial cerebral saccular aneurysm (ORPHA:231160, occasional)
- ATP7A (ATPase copper transporting alpha): Menkes disease (OMIM:309400); Menkes disease (ORPHA:565, very frequent)
- CACNA1D (calcium voltage-gated channel subunit alpha1 D): Primary hyperaldosteronism-seizures-neurological abnormalities syndrome (ORPHA:369929, occasional)
- CBS (cystathionine beta-synthase): Homocystinuria due to cystathionine beta-synthase deficiency (ORPHA:394, occasional)
- CCM2 (CCM2 scaffold protein): cerebral cavernous malformation 1 (OMIM:116860)
- CD109 (CD109 molecule): Fetal and neonatal alloimmune thrombocytopenia (ORPHA:853, occasional)
- CLCN2 (chloride voltage-gated channel 2): Familial hyperaldosteronism type II (ORPHA:404, occasional)
- COL3A1 (collagen type III alpha 1 chain): Familial cerebral saccular aneurysm (ORPHA:231160, occasional)
- COL4A2 (collagen type IV alpha 2 chain): brain small vessel disease 2A, autosomal dominant (OMIM:614483)
- CST3 (cystatin C): ACys amyloidosis (OMIM:105150)
- CYP11B1 (cytochrome P450 family 11 subfamily B member 1): Congenital adrenal hyperplasia due to 11-beta-hydroxylase deficiency (ORPHA:90795, very rare); Familial hyperaldosteronism type I (ORPHA:403, occasional)
- CYP11B2 (cytochrome P450 family 11 subfamily B member 2): Familial hyperaldosteronism type I (ORPHA:403, occasional)
- CYP26C1 (cytochrome P450 family 26 subfamily C member 1): Focal facial dermal dysplasia type IV (ORPHA:398189, frequent)
- DPAGT1 (dolichyl-phosphate N-acetylglucosaminephosphotransferase 1): DPAGT1-CDG (ORPHA:86309, occasional)
- ENG (endoglin): Familial cerebral saccular aneurysm (ORPHA:231160, occasional)
- ESAM (endothelial cell adhesion molecule): neurodevelopmental disorder with intracranial hemorrhage, seizures, and spasticity (OMIM:620371, 10/10)
- F10 (coagulation factor X): congenital factor X deficiency (OMIM:227600)
- F13A1 (coagulation factor XIII A chain): factor XIII, A subunit, deficiency of (OMIM:613225)
- F2 (coagulation factor II, thrombin): Congenital factor II deficiency (ORPHA:325, frequent)
- F5 (coagulation factor V): Congenital factor V deficiency (ORPHA:326, very rare)
- F7 (coagulation factor VII): congenital factor VII deficiency (OMIM:227500); Congenital factor VII deficiency (ORPHA:327, very frequent)
- F8 (coagulation factor VIII): Moderate hemophilia A (ORPHA:169805, occasional); Severe hemophilia A (ORPHA:169802, occasional)
- GATA2 (GATA binding protein 2): GATA2 deficiency spectrum (ORPHA:228423, frequent)
- GBA1 (glucosylceramidase beta 1): Fetal Gaucher disease (ORPHA:85212, occasional)
- GGCX (gamma-glutamyl carboxylase): Hereditary combined deficiency of vitamin K-dependent clotting factors (ORPHA:98434, occasional)
- GNAQ (G protein subunit alpha q): Familial multiple nevi flammei (ORPHA:624, occasional)
- GP1BA (glycoprotein Ib platelet subunit alpha): Fetal and neonatal alloimmune thrombocytopenia (ORPHA:853, occasional)
- GP1BB (glycoprotein Ib platelet subunit beta): Fetal and neonatal alloimmune thrombocytopenia (ORPHA:853, occasional)
- HMOX1 (heme oxygenase 1): Heme oxygenase-1 deficiency (ORPHA:562509, occasional)
- ITGA2 (integrin subunit alpha 2): Fetal and neonatal alloimmune thrombocytopenia (ORPHA:853, occasional)
- ITGA2B (integrin subunit alpha 2b): Glanzmann thrombasthenia 1 (OMIM:273800); Fetal and neonatal alloimmune thrombocytopenia (ORPHA:853, occasional)
- ITGB3 (integrin subunit beta 3): Fetal and neonatal alloimmune thrombocytopenia (ORPHA:853, occasional)
- KCNJ5 (potassium inwardly rectifying channel subfamily J member 5): Familial hyperaldosteronism type III (ORPHA:251274, occasional)
- KRIT1 (KRIT1 ankyrin repeat containing): cerebral cavernous malformation 1 (OMIM:116860)
- LMAN1 (lectin, mannose binding 1): Combined deficiency of factor V and factor VIII (ORPHA:35909, occasional)
- LMNA (lamin A/C): Hutchinson-Gilford progeria syndrome (ORPHA:740, occasional); LMNA-related cardiocutaneous progeria syndrome (ORPHA:363618, very frequent)
- MAP3K3 (mitogen-activated protein kinase kinase kinase 3): cerebral cavernous malformations 5 (OMIM:621032, 11/43)
- MCFD2 (multiple coagulation factor deficiency 2, ER cargo receptor complex subunit): Combined deficiency of factor V and factor VIII (ORPHA:35909, occasional)
- MMADHC (metabolism of cobalamin associated D): methylmalonic acidemia cblD type (OMIM:620953, 1/1)
- NOTCH3 (notch receptor 3): CADASIL (ORPHA:136, occasional)
- PDCD10 (programmed cell death 10): cerebral cavernous malformation 1 (OMIM:116860)
- PMM2 (phosphomannomutase 2): PMM2-CDG (ORPHA:79318, very rare)
- PTEN (phosphatase and tensin homolog): Bannayan-Riley-Ruvalcaba syndrome (ORPHA:109, occasional)
- SAMD9 (sterile alpha motif domain containing 9): MIRAGE syndrome (OMIM:617053, 1/11)
- SERPINE1 (serpin family E member 1): Congenital plasminogen activator inhibitor type 1 deficiency (ORPHA:465, occasional)
- SERPINF2 (serpin family F member 2): Congenital alpha2-antiplasmin deficiency (ORPHA:79, occasional)
- SIN3A (SIN3 transcription regulator family member A): chromosome 15q24 deletion syndrome (OMIM:613406, 1/11)
- TGFBR3 (transforming growth factor beta receptor 3): Familial cerebral saccular aneurysm (ORPHA:231160, occasional)
- THSD1 (thrombospondin type 1 domain containing 1): Familial cerebral saccular aneurysm (ORPHA:231160, occasional)
- TMEM237 (transmembrane protein 237): Joubert syndrome 14 (OMIM:614424, 1/19)
- VKORC1 (vitamin K epoxide reductase complex subunit 1): Hereditary combined deficiency of vitamin K-dependent clotting factors (ORPHA:98434, occasional)
- WAS (WASP actin nucleation promoting factor): Wiskott-Aldrich syndrome (ORPHA:906, occasional)
- ZMPSTE24 (zinc metallopeptidase STE24): Hutchinson-Gilford progeria syndrome (ORPHA:740, occasional)

Further genes annotated to more specific terms (116):
- ABCC6 (ATP binding cassette subfamily C member 6)
- ACAD9 (acyl-CoA dehydrogenase family member 9)
- ACTA1 (actin alpha 1, skeletal muscle)
- ACTA2 (actin alpha 2, smooth muscle)
- ACVRL1 (activin A receptor like type 1)
- AKT1 (AKT serine/threonine kinase 1)
- AMOTL1 (angiomotin like 1)
- APP (amyloid beta precursor protein)
- ARHGEF15 (Rho guanine nucleotide exchange factor 15)
- BAP1 (BRCA1 associated deubiquitinase 1)
- BICD2 (BICD cargo adaptor 2)
- BORCS8 (BLOC-1 related complex subunit 8)
- BRCC3 (BRCA1/BRCA2-containing complex subunit 3)
- CD46 (CD46 molecule)
- CFH (complement factor H)
- CFI (complement factor I)
- CNTNAP2 (contactin associated protein 2)
- COL4A1 (collagen type IV alpha 1 chain)
- CPT2 (carnitine palmitoyltransferase 2)
- DHPS (deoxyhypusine synthase)
- DLST (dihydrolipoamide S-succinyltransferase)
- DNM2 (dynamin 2)
- DNMT3A (DNA methyltransferase 3 alpha)
- DOCK8 (dedicator of cytokinesis 8)
- EFEMP2 (EGF-like fibulin extracellular matrix protein 2)
- ELN (elastin)
- EPAS1 (endothelial PAS domain protein 1)
- EPOR (erythropoietin receptor)
- ERCC6 (ERCC excision repair 6, chromatin remodeling factor)
- ERCC8 (ERCC excision repair 8, CSA ubiquitin ligase complex subunit)
- EXT2 (exostosin glycosyltransferase 2)
- F13B (coagulation factor XIII B chain)
- FBN1 (fibrillin 1)
- FCGR2C (Fc gamma receptor IIc (gene/pseudogene))
- FGA (fibrinogen alpha chain)
- FGB (fibrinogen beta chain)
- FGG (fibrinogen gamma chain)
- FH (fumarate hydratase)
- FLNA (filamin A)
- FN1 (fibronectin 1)
- FOXE3 (forkhead box E3)
- FRYL (FRY like transcription coactivator)
- GAA (alpha glucosidase)
- GALE (UDP-galactose-4-epimerase)
- GCDH (glutaryl-CoA dehydrogenase)
- GDF2 (growth differentiation factor 2)
- GTPBP2 (GTP binding protein 2)
- HADHB (hydroxyacyl-CoA dehydrogenase trifunctional multienzyme complex subunit beta)
- HELLPAR (HELLP associated long non-coding RNA)
- HEY2 (hes related family bHLH transcription factor with YRPW motif 2)
- IKBKG (inhibitor of nuclear factor kappa B kinase regulatory subunit gamma)
- IPO8 (importin 8)
- IVD (isovaleryl-CoA dehydrogenase)
- JAK2 (Janus kinase 2)
- KIF1B (kinesin family member 1B)
- LAMB1 (laminin subunit beta 1)
- LMBRD1 (LMBR1 domain containing 1)
- LMOD2 (leiomodin 2)
- LOX (lysyl oxidase)
- MARS2 (methionyl-tRNA synthetase 2, mitochondrial)
- MAT2A (methionine adenosyltransferase 2A)
- MAX (MYC associated transcriptional regulator X)
- MDH2 (malate dehydrogenase 2)
- MFAP5 (microfibril associated protein 5)
- MMACHC (metabolism of cobalamin associated C)
- MMUT (methylmalonyl-CoA mutase)
- MYH11 (myosin heavy chain 11)
- MYLK (myosin light chain kinase)
- NDE1 (nudE neurodevelopment protein 1)
- NF1 (neurofibromin 1)
- NF2 (NF2, moesin-ezrin-radixin like (MERLIN) tumor suppressor)
- NFIA (nuclear factor I A)
- NIT1 (nitrilase 1)
- OAS2 (2'-5'-oligoadenylate synthetase 2)
- PCCA (propionyl-CoA carboxylase subunit alpha)
- PCCB (propionyl-CoA carboxylase subunit beta)
- PDGFB (platelet derived growth factor subunit B)
- PET100 (PET100 cytochrome c oxidase chaperone)
- PIK3CA (phosphatidylinositol-4,5-bisphosphate 3-kinase catalytic subunit alpha)
- PRKG1 (protein kinase cGMP-dependent 1)
- PROS1 (protein S)
- RASA1 (RAS p21 protein activator 1)
- RBM10 (RNA binding motif protein 10)
- RET (ret proto-oncogene)
- RNF168 (ring finger protein 168)
- SDHA (succinate dehydrogenase complex flavoprotein subunit A)
- SDHAF2 (succinate dehydrogenase complex assembly factor 2)
- SDHB (succinate dehydrogenase complex iron sulfur subunit B)
- SDHC (succinate dehydrogenase complex subunit C)
- SDHD (succinate dehydrogenase complex subunit D)
- SH2B3 (SH2B adaptor protein 3)
- SLC25A11 (solute carrier family 25 member 11)
- SMAD2 (SMAD family member 2)
- SMAD3 (SMAD family member 3)
- SMAD4 (SMAD family member 4)
- SMARCB1 (SWI/SNF related BAF chromatin remodeling complex subunit B1)
- SMARCE1 (SWI/SNF related BAF chromatin remodeling complex subunit E1)
- SMO (smoothened, frizzled class receptor)
- SNORD118 (small nucleolar RNA, C/D box 118)
- SPARC (secreted protein acidic and cysteine rich)
- SPOUT1 (SPOUT domain containing methyltransferase 1)
- STAT2 (signal transducer and activator of transcription 2)
- STIM1 (stromal interaction molecule 1)
- STT3A (STT3 oligosaccharyltransferase complex catalytic subunit A)
- SUFU (SUFU negative regulator of hedgehog signaling)
- TERT (telomerase reverse transcriptase)
- TGFB2 (transforming growth factor beta 2)
- TGFB3 (transforming growth factor beta 3)
- TGFBR1 (transforming growth factor beta receptor 1)
- TGFBR2 (transforming growth factor beta receptor 2)
- THSD4 (thrombospondin type 1 domain containing 4)
- TMEM127 (transmembrane protein 127)
- TRAF7 (TNF receptor associated factor 7)
- USP18 (ubiquitin specific peptidase 18)
- VHL (von Hippel-Lindau tumor suppressor)
- ZFX (zinc finger protein X-linked)
